histamine N-methyltransferase activity
Gallus gallus, Gene Ontology annotations

Catalysis of the reaction: S-adenosyl-L-methionine(1+) + histamine = N(tau)-methylhistamine + S-adenosyl-L-homocysteine + H+.

Identifier: GO:0046539
Parent terms: is a N-methyltransferase activity; is a S-adenosylmethionine-dependent methyltransferase activity
Aspect: molecular function
Evidence codes: IEA electronic annotation

Genes annotated directly (1):
- HNMT (histamine N-methyltransferase): enables, IEA
